Organism: Homo sapiens
Source: Enrichr
Each entry lists genes read from a pathway figure of a published paper.

SPIC, IRF4, SYK, ATM, BLNK (PMC4749929 F2)
SMS-PS, ODC1, SMS, SRM, SAT1, SAT2 (PMC4749963 F2)
ACE, TRADD, TRAF1, FADD, TRAF3, TRAF2 (PMC4751407 F1)
CDH1, TGFA, F2, AREG, EGFR, AMPH (PMC4752785 F2)
SRC, E2F1, BCL2, CDC25A, EGFR (PMC4752785 F3)
DHH, CNTF, BAD, IL6R, IGF1 (PMC5940740 F2)
XBP1, BCL2, TRAF2, ATF6, EIF2A, ATF4 (PMC7502313 F1)
DAO, OAT, NAGK, NAGS, OTC, PRODH (PMC4754450 F1)
TBK1, IRF3, AMFR, DDX41, CGAS, DNASE2 (PMC4754612 F1)
MYD88, AIM2, MAVS, IRF3, CGAS, IRF7 (PMC4755325 F1)
TBK1, RNF26, IRF3, CGAS, ULK1, TRIM32, RNF5, TRIM56 (PMC4755325 F2)
HOXA10, APC, SATB2, SFRP1, RUNX2 (PMC4755870 F5)
IRAK1, LBP, IRAK4, TNF, CD14, TLR4 (PMC4757520 F2)
STAT1, STAT2, IRF9, ISG15, TYK2, JAK1 (PMC2820251 F2)
ACD, BAP1, TF, TERT, TRF, POT1A, MITF, POT1 (PMC4761106 F2)
IFITM1, STAT2, IRF9, TYK2, IFNAR2 (PMC4761146 F9)
APC, REST, PLK2, BAX, PTEN, FADD, STK4 (PMC4761208 F5)
TRIO, CDH2, RAC1, PRICKLE1, VAV2, TIAM1 (PMC4761371 F2)
INPP4B, RHEB, BAD, RPS6, PTEN, MET, PDK1, EGFR (PMC4762492 F1)
PYGL, PYGM, GYS1, NUDT14, PGM1 (PMC4762924 F1)
BMPR2, SMAD5, BMP2, SMAD4, USP45, SMAD1 (PMC4763179 F1)
PC, SHH, CIMAP3, SMO, PCX, PTCH1, GPRASP2, GLI1 (PMC4763541 F7)
STIM1, STIM2, ORAI3, ORAI2, ORAI1 (PMC4763866 F1)
AGO4, AGO2, AGO3, SCAP, AGO1, RAN (PMC4763967 F1)
ATF3, TRPV1, PAX6, TRIB3, NGF, ATF4 (PMC4765324 F5)
SHH, ALDH2, CD14, CYP2E1, TLR4 (PMC4765374 F1)
SMAD3, SMAD2, SMAD5, SMAD4, SMAD1 (PMC4765526 F1)
SMAD5, BMP2, SMAD4, SMAD1, SMAD6 (PMC4765532 F2)
DHTKD1, AASS, AADAT, PIPOX, ECHS1, ACAA2, HADH, GCDH (PMC4766172 F1)
MYD88, IL1R1, TRAF6, STAT6, PRMT1, IL1RAP, JAK1 (PMC4766407 F7)
CD40, LTBR, ATM, RELB, ATR (PMC4767244 F2)
CYLD, ING4, GAB1, ATM, NF1, PTEN, NUMBL, EGFR (PMC4767244 F3)
DDB2, CUL4B, CUL4A, DDB1, NR1I3, CA1, TSC2, XPC (PMC4767455 F1)
ATF2, MDC1, CUL3, ATM, BRCA1 (PMC4346946 F3)
BCR, RELA, CD40, BCL10, TLR4, RELB, MALT1 (PMC4768116 F2)
ELL, MBP, NGF, EPX, CCL17 (PMC4768650 F3)
SMO, HHIP, BCL2, PTCH1, GLI1 (PMC3806061 F1)
FAS, MFN2, ULK1, PDK1, HIF1A, MFF (PMC8024302 F5)
ZAP70, LCK, IRF4, CD69, ITK (PMC4770016 F2)
FES, FASN, FAS, FAH, FBL (PMC7013599 F4)

Collection: PFOCR Pathways 2023
